carbohydrate transport (GO:0008643)
Caenorhabditis elegans, WormEnrichr library GO Biological Process AutoRIF Predicted zscore

Set type: genes predicted for the term from their co-expression with genes already linked to it

Genes (200):
ncr-1, twk-8, dlk-1, cor-1, T12A7.2, egl-15, exc-7, unc-9, nep-22, tub-2, jph-1, unc-53, hir-1, unc-49, fig-1, lec-3, rhgf-1, vha-11, klp-4, maph-1.1, F46G10.2, dgk-5, lin-14, eef-1A.2, pitp-1,
rskn-2, nrx-1, nkb-3, egl-10, got-1.2, pat-2, nlg-1, aldo-1, F32B5.7, kcc-1, let-805, atgp-1, bam-2, slo-2, lev-11, F21D12.3, tom-1, ifp-1, aat-5, hif-1, T19D12.6, kin-1, F22E12.1, T21B6.3, T23F2.2,
F28C1.3, fdgt-1, nhx-4, F32B5.6, B0198.3, D2092.4, cest-26, eat-17, F47G3.1, gpd-2, saeg-1, fbxl-4, zfh-2, pde-4, mbl-1, rig-6, C14H10.3, mrp-1, unc-82, ketn-1, C18B2.5, dapk-1, snf-3, egl-8, inx-1,
acy-3, gbb-1, C34F6.10, nhl-1, gcy-28, nep-21, lgc-39, slo-1, smp-2, lin-2, unc-36, kin-29, xbx-5, unc-43, mca-2, dyc-1, pes-7, kin-2, alp-1, dpf-1, nhr-45, mlk-1, eat-6, madf-9, ceh-18,
par-1, unc-52, mct-3, adt-2, unc-2, eps-8, unc-13, tmem-24, glt-4, dnbp-1, ZC190.4, cpna-1, T13H5.1, ifo-1, nhr-14, unc-58, ifd-1, gyg-1, ctsa-2, W05B5.1, pat-12, glt-1, mlc-1, frm-3, catp-7,
ZK470.2, tmc-1, gon-1, T23E7.2, itx-1, nkb-1, dsc-4, pde-6, math-26, trak-1, mca-3, gei-1, aex-3, C26D10.6, unc-14, kvs-5, lim-9, nep-11, nrfl-1, haf-4, F09B12.3, T10H10.2, lfe-2, F55H12.3, cah-3,
lev-10, unc-18, ncs-2, tax-6, F13D2.1, zyx-1, klf-1, ZK121.2, oac-46, camt-1, wdr-62, bar-1, mgl-2, vha-20, T19D12.1, ifb-1, haf-9, tpa-1, myrf-1, clh-1, kcc-2, nep-17, mct-4, gfrl-1, B0303.11,
C14A4.12, H11E01.3, F07A11.4, vha-5, nep-2, ampd-1, hda-4, mpz-1, vab-19, R07E3.1, fut-8, unc-103, ifb-2, plc-1, srlf-32, abts-3, vha-12, lin-18, rpy-1, unc-7, ace-2, egl-19, soc-2, ncx-2, deb-1
